Organism: Homo sapiens
Source: ChEA3, Enrichr query co-occurrence library
Content: the 300 genes that most often appear with the factor in gene lists submitted for enrichment analysis

Co-occurring genes (299):
EGR1, HOOK2, ZNF345, ZNF585A, ZNF606, NCOA3, BHLHE40, ZNF91, ZNF420, MRTFA, LRIG1, ZNF260, ZNF585B, PDPK1, ZNF569, ZFP30, POLR1B, ZNF568, FOS, ZNF571, PCDHB16, ZNF570, COLEC11, CADPS2, ZNF829,
ZNF302, IFIT3, ZNF461, SERPINB8, CELSR1, ZNF226, PXDN, DLEC1, ZFP14, IFIT2, ZNF382, FGFR1, ZNF528, ZNF772, ZNF529, ZNF227, PGF, VSIG2, ZNF607, ZNF43, DDR2, PLPPR3, ATF3, CHD6, POLR2D,
ZNF566, ZNF253, ZNF573, ZNF567, ZFP82, ADAMTS1, ZNF583, ZNF737, ZNF793, POLR1G, SMIM29, IFIH1, ID3, CDKN1A, MYC, ZNF616, HOOK1, ZSCAN18, CITED2, ZNF429, ZNF493, DUSP6, ZNF93, SLC40A1, ZFP28,
ZNF180, ZNF274, ZNF320, SGK1, GNPDA1, ARRDC3, ZNF383, MELTF, DPYSL3, ZNF615, ZNF594, ZNF416, ZNF404, IRS1, KLF4, ZNF540, GEM, NEDD9, ZNF681, HHAT, ZMAT1, ZNF563, NR4A1, F2R, ZNF175,
PTPRU, ZFP90, ZNF626, CCN2, STAT1, PRKCSH, FOSB, NDRG1, LGALSL, ZNF234, TP53INP1, ITM2C, NREP, TXNIP, GADD45A, AURKB, GATD3, ZNF780A, ZNF347, PIGU, KRCC1, SOCS2, DUSP12, AKAP12, TGIF1,
CDC42EP3, ZNF667, ZNF254, ZNF780B, ZNF181, HECA, PRNP, ID1, NR4A3, DPYSL2, ROBO1, FANCA, JUNB, JUN, ZNF329, ZNF850, NR4A2, DDIT4, HEXIM1, BTG2, IGFBP5, ARHGAP42, ABCA7, SAMD9L, NRP1,
ZNF45, ZNF506, BCL2L11, IFI44, LPAR1, MYADM, ATP7A, BCL6, ZNF85, ZNF610, THBS1, CNTN1, INSIG1, FOSL2, COL6A1, MEF2C, ZNF331, RIPOR2, ZNF235, ABCB1, FEM1C, ZNF701, ZNF426, ZNF880, CXCL10,
PRSS23, GJA1, C3, ZNF551, ZNF480, ZNF546, ZNF608, ZNF283, ZNF83, FN1, PLEKHB1, ADM, DUSP4, WWTR1, DHRS3, STARD13, AXL, TRPS1, IL6R, ZNF577, MLLT3, MLF2, SLFN5, ZNF160, ZNF470,
ZNF613, FRMD4A, TIPARP, CHEK2, SIRT1, GDPD1, SOAT2, VEGFA, ZNF518A, PFKFB3, TENT5C, TSPAN6, EGR2, BMP4, PARP9, ZNF300, ZNF682, SFMBT2, UCHL1, SESN3, ZNF711, XBP1P1, BASP1, ZNF146, ZNF813,
ZNF844, ARL4C, FOXN2, RGS18, SLC2A3, PARP12, PKN1, FAT1, ICAM1, MIS12, VCAN, ZNF141, ZNF763, FMO4, FBN1, CAPRIN2, OGT, EEA1, ARID5B, AMD1, ITGB8, TRIP11, DUSP5, LCOR, ZNF845,
CYP21A2, LMO2, VIM, SMC4, CPEB2, ANTXR1, DNAJB1, CLU, KBTBD7, FAM111A, BCL3, LGALS13, FZD9, PCDHGA5, PHLDA1, ALCAM, IFIT1, ZNF155, ZNF350, ZNF229, ZNF527, PLTP, EFHD1, SERTAD4, ITGA6,
S100A10, TRANK1, LGALS3BP, SSBP2, PIK3R1, KLF6, SNTB1, ZNF605, ZNF549, TET2, VAV3, ZFP37, HYCC1, DDX60, LGALS12, NPTX1, IDI1, ENC1, PRICKLE1, ZNF665, ZNF223, ZNF700, ZNF256, TRAF3

Transcription factor: ZNF790 (zinc finger protein 790)
